# PD181550

Organism: Homo sapiens
Source: Probes & Drugs

Targets (4):
- HTR3A (5-hydroxytryptamine receptor 3A): cellular pActivity 6.51
- KCNH2 (potassium voltage-gated channel subfamily H member 2): cellular pActivity 5.42
- SLC6A2 (solute carrier family 6 member 2): cellular pActivity 5.75
- SLC6A4 (solute carrier family 6 member 4): cellular pActivity 8.1
